20068086-ST1-4
Homo sapiens, Harmonizome dataset GeneSigDB Published Gene Signatures

Study: PMID:20068086
Link: http://genesigdb.org/genesigdb/signaturedetail.jsp?signatureId=20068086-ST1-4
Set type: PubMedID
Association: gene-PubMedID associations by PubMedID of publication reporting gene signature
Measurement: association by data aggregation

Genes (50):
APOB, ARHGAP19, ARHGEF5, AVPR1B, B4GALT4, CHKA, CPN1, CRLF3, CTDSPL, CTSF, CTTN, DIP2A, DNAJC7, ERAL1, ERCC8, GDPD5, GIPC1, GJB3, GPRC5A, GRB14, HPRT1, ICE1, INPP4B, LAMC2, LGALS3,
LMNA, LUC7L3, MAPK6, MST1R, MT1P3, NSL1, PAXIP1, PDXK, PER1, PLLP, POLE3, PPFIA1, RO60, SLC25A16, TDP2, TERF2IP, TGFBR3, TIPRL, TLE1, TLK2, TMEM184B, TSPAN1, VIPR1, WSB1, ZNF207
